Organism: Homo sapiens
Source: Harmonizome
Gene-disease associations sourced from curated repositories, GWAS catalogues, animal models and the scientific literature

Dendritic Cell Neoplasm: BRAF, EPHB2, MAP2K7, MAPK1, NCAM1, PPP3CA
Boerhaave Syndrome: COL7A1, MMP1
Dysgnathia: OTX2
High Output Heart Failure: ACVRL1, BMP10, ENG, KDR, SLPI
Organothiophosphonate Poisoning: ACHE, BCHE, PEPD, PON1
Anomalous Splenoportal Venous System: RECQL4
Adams-Oliver Syndrome: DLL4, DOCK6, EOGT, NOTCH1, RBPJ
  A syndrome characterized by defects of the scalp (aplasia cutis congenita), abnormalities of the fingers, toes, arms and legs. (Human Disease Ontology, DOID_0060227)
Benign Multiple Sclerosis: BDNF, TP53
Benign Dermal Neoplasm: CD34
Neoplasm Of Frontal Lobe: GFAP, OLIG2
Multiple Sclerosis, Acute Relapsing: APOE
Deficiency, Hexosediphosphatase: FBP1
Hereditary Fructose Intolerance Syndrome: ALDOB, ANO5, HP, KHK, MLXIPL
Isolated Atrial Amyloid: NPPA
Chandler Syndrome: CDK13, COL4A3, COL8A2, OVOL2, SLC4A11, ZEB1
Dicer1 Syndrome: DICER1, MED19
Structural Cardiac Defects: NIPBL
Short Bowel: GCG
Camptosynpolydactyly, Complex: BHLHA9
Organophosphorus Poisoning: ACHE, BCHE, PEPD, PON1
Call-Fleming Syndrome: NOTCH3
Partial Defect Of Atrioventricular Canal: CRELD1, GATA4, GATA6, NR2F2
Cerebritis: APP
Small Intestinal Neuroendocrine Neoplasm: CDKN1B, CHGA
Sertoli Cell Neoplasm: DICER1, KEAP1, PRKAR1A
  The presence of a neoplasm of the testis with origin in a Sertoli cell. (Human Phenotype Ontology, HP_0100619)
Central Nervous System Embryonal Neoplasm: CD99, FLI1, NOS1, NOS2
Papillary Transitional Cell Carcinoma: ERBB2, HRAS, PTEN, TP53, VEGFA
Alpha, Alpha-Trehalase Deficiency: TREH
Anosognosia: APOE, BRD2, CDR2, MCIDAS
  An agnosia that is a loss of the ability to gain feedback about one's own condition or impairments. (Human Disease Ontology, DOID_0060133)
Atrial Dilatation: CREM, ETV1, NPPA, RAC1, RNASE1

Collection: DisGeNET Gene-Disease Associations
